Organism: Gallus gallus
Source: Gene Ontology annotations
Aspect: molecular function
Evidence codes: IBA biological aspect of ancestor; IEA electronic annotation

Genes annotated directly (1):
- CMAS (cytidine monophosphate N-acetylneuraminic acid synthetase): enables, IEA; IBA

GO term: N-acylneuraminate cytidylyltransferase activity
Catalysis of the reaction: CTP + N-acylneuraminate = diphosphate + CMP-N-acylneuraminate.
Identifier: GO:0008781
Synonyms: CTP:N-acylneuraminate cytidylyltransferase activity
Parent terms: is a cytidylyltransferase activity
